Gene set: PMC2930807__F4
Species: Homo sapiens
Database: Harmonizome dataset PFOCR Pathway Figure Associations 2023
Description: Gene pathway analysis (Pathway Figure Optical Character Recognition, )
Study: PMC2930807
Link: https://pfocr.wikipathways.org/figures/PMC2930807__F4.html
Set type: pathway

Genes (25):
- ACSL1 (acyl-CoA synthetase long chain family member 1)
- ITPKB (inositol-trisphosphate 3-kinase B)
- LPL (lipoprotein lipase)
- CREBBP (CREB binding lysine acetyltransferase)
- PCK1 (phosphoenolpyruvate carboxykinase 1)
- MC2R (melanocortin 2 receptor)
- PRKAA2 (protein kinase AMP-activated catalytic subunit alpha 2)
- PDE3B (phosphodiesterase 3B)
- ACTN2 (actinin alpha 2)
- ATP2A1 (ATPase sarcoplasmic/endoplasmic reticulum Ca2+ transporting 1)
- GSN (gelsolin)
- ACACA (acetyl-CoA carboxylase alpha)
- FZD4 (frizzled class receptor 4)
- ABLIM3 (actin binding LIM protein family member 3)
- PPARA (peroxisome proliferator activated receptor alpha)
- PYGL (glycogen phosphorylase L)
- PYGM (glycogen phosphorylase, muscle associated)
- PRKAR2B (protein kinase cAMP-dependent type II regulatory subunit beta)
- GSK3B (glycogen synthase kinase 3 beta)
- SPRED2 (sprouty related EVH1 domain containing 2)
- TNNC2 (troponin C2, fast skeletal type)
- FLT1 (fms related receptor tyrosine kinase 1)
- ADIPOQ (adiponectin, C1Q and collagen domain containing)
- SORBS1 (sorbin and SH3 domain containing 1)
- LIPE (lipase E, hormone sensitive type)
